# positive regulation of endothelial cell apoptotic process (GO:2000353)

Organism: Rattus norvegicus
Source: miEAA, GO Annotations indirect mature

microRNAs (8):
- rno-let-7i-5p
- rno-miR-132-3p
- rno-miR-190a-5p
- rno-miR-21-5p
- rno-miR-212-3p
- rno-miR-27b-3p
- rno-miR-29b-3p
- rno-miR-499-5p
